Organism: Homo sapiens
Source: miEAA, GO Annotations indirect mature

microRNAs (48):
hsa-miR-1-3p, hsa-miR-122-5p, hsa-miR-124-3p, hsa-miR-128-3p, hsa-miR-1291, hsa-miR-148b-3p, hsa-miR-16-5p, hsa-miR-186-5p, hsa-miR-196a-5p, hsa-miR-216a-3p, hsa-miR-218-5p, hsa-miR-24-3p, hsa-miR-26b-5p, hsa-miR-3126-5p, hsa-miR-3135b, hsa-miR-3180-5p, hsa-miR-335-5p, hsa-miR-3612, hsa-miR-3652, hsa-miR-3667-3p, hsa-miR-3681-3p, hsa-miR-4430, hsa-miR-4443, hsa-miR-4446-3p, hsa-miR-4448,
hsa-miR-4492, hsa-miR-4498, hsa-miR-4691-5p, hsa-miR-4721, hsa-miR-5001-5p, hsa-miR-5008-5p, hsa-miR-5193, hsa-miR-520a-5p, hsa-miR-525-5p, hsa-miR-5590-5p, hsa-miR-650, hsa-miR-660-3p, hsa-miR-6734-3p, hsa-miR-6749-3p, hsa-miR-6758-5p, hsa-miR-6775-3p, hsa-miR-6792-3p, hsa-miR-6856-5p, hsa-miR-6873-5p, hsa-miR-6875-5p, hsa-miR-762, hsa-miR-7845-5p, hsa-miR-7976

microRNA set: heme oxidation (GO:0006788)
